Gene set: PMC7764362 F4
Species: Homo sapiens
Database: Enrichr library PFOCR Pathways 2023
Study: PMC7764362
Set type: genes read from a pathway figure of a published paper
Resource: https://pfocr.wikipathways.org/

Genes (9):
IRF9, TLR8, TLR3, STAT1, TLR7, TLR9, ACE, IRF3, IRF7
